Organism: Arabidopsis thaliana
Source: Gene Ontology annotations
Aspect: biological process
Evidence codes: IBA biological aspect of ancestor; IDA direct assay; IEA electronic annotation; IMP mutant phenotype; NAS non-traceable author statement; TAS traceable author statement

Genes annotated directly (22):
- ABI4 (Integrase-type DNA-binding superfamily protein): acts upstream of or within, NAS PMID:17031512
- AMY3 (alpha-amylase-like 3): acts upstream of or within, TAS PMID:15862090
- BAM1: acts upstream of or within, IMP PMID:18390594; IDA PMID:25293962 | involved in, IBA
- BAM2: involved in, IBA
- BAM4 (beta-amylase 4): acts upstream of or within, IMP PMID:18390594 | involved in, IBA
- BAM5 (beta-amylase 5): acts upstream of or within, IDA PMID:7716246 | involved in, IBA
- BAM6 (beta-amylase 6): involved in, IBA
- BMY3 (beta-amylase 3): involved in, IBA
- CT-BMY (chloroplast beta-amylase): acts upstream of or within, TAS PMID:10652124; IMP PMID:16297066; IDA PMID:25293962 | involved in, IBA
- DBE1 (debranching enzyme 1): involved in, IBA; IEA
- DPE1 (disproportionating enzyme): acts upstream of or within, IMP PMID:11359613; TAS PMID:15862090 | involved in, IMP PMID:11359613; IMP PMID:19946617
- DPE2 (disproportionating enzyme 2): acts upstream of or within, TAS PMID:15862090
- FBP (Inositol monophosphatase family protein): acts upstream of or within, IMP PMID:18811733
- ISA1 (isoamylase 1): involved in, IBA; IEA
- ISA3 (isoamylase 3): acts upstream of or within, IMP PMID:18815382; IMP PMID:19776162 | involved in, IBA; IEA
- LDA (limit dextrinase): acts upstream of or within, TAS PMID:15862090; IMP PMID:18815382; IMP PMID:19776162 | involved in, IBA; IEA
- LSF1 (uncharacterized protein): acts upstream of or within, IMP PMID:20018601 | involved in, IMP PMID:20018601; IBA
- LSF2 (dual specificity protein phosphatase (DsPTP1) family protein): involved in, IMP PMID:22100529; IDA PMID:23832589; IBA
- PWD: involved in, IBA | acts upstream of or within, TAS PMID:15618411
- RCP1 (root cap 1 (RCP1)): acts upstream of or within, IMP PMID:14704427; TAS PMID:15862090
- SEX1 (Pyruvate phosphate dikinase, PEP/pyruvate binding domain-containing protein): acts upstream of or within, IMP PMID:11487701; IMP PMID:19776162 | involved in, IBA
- SEX4 (dual specificity protein phosphatase (DsPTP1) family protein): acts upstream of or within, IMP PMID:19776162 | involved in, IDA PMID:24799671; IBA

GO term: starch catabolic process
The chemical reactions and pathways resulting in the breakdown of starch, the most important reserve polysaccharide in plants.
Identifier: GO:0005983
Synonyms: starch breakdown; starch catabolism; starch degradation
Parent terms: is a starch metabolic process; is a glucan catabolic process
